# monocytic

Organism: Homo sapiens
Source: Harmonizome dataset GeneRIF Biological Term Annotations
Set type: biological term
Association: gene-biological term associations from literature-supported statements describing functions of genes
Measurement: association by literature curation

Genes (212):
IRF8, SMAD3, CDKN1A, BLTP2, TP53, BSG, ADRB1, HMGB1, HNRNPK, SOD3, KMT2A, PAEP, LGALS3, MT1A, ATP2A2, MAPK1, CA2, ANXA1, RAC1, CTSS, NFE2L2, CAMP, TRAF6, CD4, IL6,
SPI1, SMAD2, PEBP1, RXRA, NOX4, ITGAM, CCL3, KAT6B, CD36, IL16, XIAP, INHBA, HMOX1, ITGAL, OPRM1, MIR26A1, NOD1, CCL5, NFKB1, TERT, GMPR2, FLT3, CTSH, PIK3C2B, CCR2,
P2RY2, NOD2, VDR, ALOX12, LTB4R, BRAP, AIRE, LYN, ITGB2, ITGAX, F3, GATA2, ATF1, ADAM10, ELAVL1, TREM1, PYCARD, PRTN3, MLLT3, MAPK14, CTSG, CAMKK1, TGFB1, GPR132, CAT,
PRKCE, CXCL10, CD86, PPARG, PURA, THEMIS2, KSR2, CYP19A1, GNLY, SIRT1, RELA, KCNA3, GSN, CSF2, KDR, BAG3, LRFN4, MAPK8, CD274, VCP, JUN, CEBPA, MCL1, IL1B, KLF4,
MYC, THBD, DNMT3A, CD80, MIR124-1, HABP2, SEPTIN9, TFRC, CASP3, PTGS2, VEGFA, SYK, IKBKB, NCK1, ASNS, IFNG, MAP4K1, CEBPB, ADIPOQ, CIITA, LRG1, STAT1, APOBEC3A, HLA-B, CEBPE,
MMP9, CTNNBIP1, IRAK1, LTB4R2, P2RX7, CXCR4, CASP4, CAB39L, ADAM9, EGLN2, CXCL8, SELPLG, PPP1CA, CD163, FCGR2A, CSF1R, PLAC8, BCL2L1, MIR424, IL4, SPP1, NR0B2, SP1, LEP, MMP2,
KAT6A, E2F7, ENG, BRD1, RB1, RETN, HIF1A, TYROBP, ICAM1, TLR4, YBX1, CRP, IRF7, PARP1, NLRP3, TLR1, CYP2J2, MIR146A, FOSB, CD300E, STAT3, JAK2, NPM1, ELANE, HDC,
IRAK4, PADI2, HOXA10, EDN1, TNFRSF10A, CA12, IGF2, ADAM17, ACTN1, ABI1, CXCR5, F2RL1, ALOX5, CD14, TNF, PTGS1, ADAM15, IL18, MAPK3, IL10, YWHAQ, THBS1, CD44, CCR5, CXCL2,
PLAUR, CTSL, TNFRSF1A, PTPN11, CCL4, HLA-G, CCL2, PRKCD, PRDM2, CCL26, RXRB, STAT2
